GO term: positive regulation of neutrophil extravasation
Species: Rattus norvegicus
Database: Gene Ontology annotations
Description: Any process that activates or increases the frequency, rate or extent of neutrophil extravasation.
Identifier: GO:2000391
Parent terms: is a positive regulation of cellular extravasation; is a positive regulation of neutrophil migration; is a regulation of neutrophil extravasation
Regulates: positively regulates neutrophil extravasation
Aspect: biological process
Evidence codes: IDA direct assay; IEA electronic annotation; IMP mutant phenotype; ISO sequence orthology; ISS sequence or structural similarity

Genes annotated directly (9):
- Adam8 (ADAM metallopeptidase domain 8): involved in, IEA; ISO
- Cd99 (CD99 molecule (Xg blood group)): acts upstream of or within, ISO
- Cd99l2 (CD99 molecule-like 2): acts upstream of or within, ISO
- Il1r1 (interleukin 1 receptor type 1): acts upstream of or within, ISO
- Mdk (midkine): involved in, ISS; IEA; ISO
- Pawr (pro-apoptotic WT1 regulator): involved in, IDA PMID:12133973
- Ptger3 (prostaglandin E receptor 3): involved in, IMP PMID:15944932
- Ptger4 (prostaglandin E receptor 4): involved in, IMP PMID:15944932
- Ripor2 (RHO family interacting cell polarization regulator 2): involved in, ISS; ISO
